mekk1
Homo sapiens, Harmonizome dataset GeneRIF Biological Term Annotations

Set type: biological term
Association: gene-biological term associations from literature-supported statements describing functions of genes
Measurement: association by literature curation

Genes (32):
- GRIPAP1 (GRIP1 associated protein 1)
- HIPK2 (homeodomain interacting protein kinase 2)
- PKD1 (polycystin 1, transient receptor potential channel interacting)
- DIXDC1 (DIX domain containing 1)
- MAPK8 (mitogen-activated protein kinase 8)
- MAP3K4 (mitogen-activated protein kinase kinase kinase 4)
- MAPK1 (mitogen-activated protein kinase 1)
- VASP (vasodilator stimulated phosphoprotein)
- RELA (RELA proto-oncogene, NF-kB subunit)
- GSTM1 (glutathione S-transferase mu 1)
- GSK3B (glycogen synthase kinase 3 beta)
- TRAF2 (TNF receptor associated factor 2)
- MAP2K4 (mitogen-activated protein kinase kinase 4)
- DCAF7 (DDB1 and CUL4 associated factor 7)
- NFKB2 (nuclear factor kappa B subunit 2)
- CXCL8 (C-X-C motif chemokine ligand 8)
- MAP3K1 (mitogen-activated protein kinase kinase kinase 1)
- MAP4K1 (mitogen-activated protein kinase kinase kinase kinase 1)
- BAK1 (BCL2 antagonist/killer 1)
- TRAF6 (TNF receptor associated factor 6)
- MAP2K1 (mitogen-activated protein kinase kinase 1)
- IL1B (interleukin 1 beta)
- PRKCD (protein kinase C delta)
- MAPK3 (mitogen-activated protein kinase 3)
- JUN (Jun proto-oncogene, AP-1 transcription factor subunit)
- GNA13 (G protein subunit alpha 13)
- STK10 (serine/threonine kinase 10)
- NFKBIA (NFKB inhibitor alpha)
- TP53 (tumor protein p53)
- NR2C2 (nuclear receptor subfamily 2 group C member 2)
- MAVS (mitochondrial antiviral signaling protein)
- NFKB1 (nuclear factor kappa B subunit 1)
